Purine nucleoside phosphorylase deficiency
Homo sapiens, Enrichr library Rare Diseases AutoRIF ARCHS4 Predictions

Set type: genes associated with a disease
Resource: https://amp.pharm.mssm.edu/geneshot/

Genes (200):
ACAP1, ADCY7, ADORA2A, AIF1, AMPD3, AOAH, APBB1IP, APOBR, ARHGAP27, ARHGAP30, ARHGAP4, ARHGAP45, ARHGDIB, ARHGEF1, ARID5A, ARPC1B, ARPC4, ARRB2, ATP2A3, BATF, BCL3, BST2, C1QA, C1QC, CAPZB,
CASP4, CCND3, CCR5, CD14, CD3E, CD53, CD68, CD84, CNPY3, CORO1A, CORO7, CREG1, CSF1R, CSK, CTSA, CTSZ, CYBA, CYTH1, CYTH4, CYTIP, DEF6, DENND1C, DHX58, DOCK2, DOK2,
DPP7, EFHD2, EHD1, EMILIN2, EML3, EMP3, FCER1G, FCGRT, FERMT3, FES, FMNL1, FTL, GBP2, GGTA1P, GMFG, GMIP, GNA15, GPSM3, GPX1, GRAMD1A, GRK2, GRN, GSTK1, GSTO1, HCK,
HCLS1, HLA-A, HLA-B, HLA-DRB1, HLA-E, HPS1, ICAM1, ICAM3, IFI35, IKZF1, IL10RA, IL6R, INPP5D, IRF5, ISG20, JAK3, KCNAB2, LAIR1, LAPTM5, LAT2, LCP1, LCP2, LGALS9, LILRB2, LILRB4,
LIMD2, LSP1, MACROH2A1, MAN2B1, MAP2K3, MFNG, MGAT1, MYO1G, NCF4, NCKAP1L, NFKB2, NINJ1, NMI, NPL, NRROS, OAZ1, OGFR, OSCAR, P2RX1, PARVG, PIK3R5, PILRA, PIM3, PLCB2, PLEK,
PLEKHO1, PLEKHO2, PPP1CA, PRKCD, PSMB10, PSMB8, PSME1, PSTPIP2, PTPN6, RAB7B, RAB8A, RAC2, RASAL3, RASGRP2, RASSF5, RCSD1, RELB, RHOG, RIN3, RNASET2, RNF166, RPS6KA1, RUNX3, SASH3, SCAMP2,
SELPLG, SEPTIN6, SH3BP1, SH3TC1, SHKBP1, SIGLEC1, SIGLEC9, SIPA1, SLC15A3, SMIM3, SNX20, SPI1, SQOR, STAB1, STAT5A, STING1, STX11, STXBP2, TAGLN2, TALDO1, TAP1, TBXAS1, TCIRG1, TGFB1, THEMIS2,
TMC6, TMC8, TNFAIP8, TNFRSF14, TNFRSF1B, TNFSF13, TNIP1, TRABD, TRAF1, TRPM2, TRPV2, TSPO, TYMP, TYROBP, UBA7, UCP2, UNC13D, UNC93B1, VAMP8, VAV1, VSIR, WAS, WIPF1, ZAP70, ZC3H12A
